Set: HP_PRENATAL_MOVEMENT_ABNORMALITY
Species: Homo sapiens
Database: MSigDB 2026.2.Hs, Human Phenotype Ontology
Description: Prenatal movement abnormality. An abnormality of fetal movement. [https://orcid.org/0000-0002-0736-9199]
Exact source: HP:0001557

Members (262):
AARS1, ACTA1, ACTL6B, ADCY6, ADGRG6, ALDH7A1, ALG14, ALG8, ALG9, ANKRD11, AP3B2, ASCC1, ASCL1, ASNS, ATP1A2, ATP1A3, ATP6V1A, B3GLCT, BICD2, BIN1, BRD4, CACNA1A, CACNA1B, CACNA2D1, CAMKMT,
CCDC174, CCDC47, CDC42BPB, CDK19, CELF2, CHRNA1, CHRND, CHRNE, CHRNG, CHUK, CLPB, CLTC, CNKSR2, CNTN1, CNTNAP1, COL12A1, COL1A1, COL1A2, COL25A1, COL6A1, COL6A2, COL6A3, COX15, CPLX1, CPSF3,
CRELD1, CRPPA, CTBP1, CYFIP2, DALRD3, DEPDC5, DHCR7, DHDDS, DMPK, DNA2, DNM1, DNM1L, DNM2, DOCK6, DOK7, DPAGT1, DPH5, DPYSL5, DST, EBF3, EEF1A2, EPG5, ERBB3, ERCC5, ERGIC1,
EXOSC9, FBXO28, FGF12, FGFR3, FGFRL1, FILIP1, FKBP14, FOXG1, FXR1, FZR1, GABBR2, GABRA2, GABRA5, GABRB2, GABRG2, GBA1, GBE1, GFPT1, GGPS1, GLDN, GLE1, GLRB, GMPPB, GNB2, GOSR2,
GPKOW, GRIN2D, H19, H4C3, HACD1, HCN1, HDAC8, HERC2, HIVEP2, HSPG2, IGF2, IGHMBP2, IL2RB, ITGA7, JKAMP, KBTBD13, KCNA2, KCNB1, KCNC2, KCNH5, KDM6B, KIF21A, KIF5C, KLHL40, KLHL41,
LETM1, LGI4, LMNA, LMOD3, MAGEL2, MAP3K20, MAP3K7, MAU2, MDGA2, MEGF10, MKRN3, MPZ, MTM1, MTMR14, MUSK, MYCN, MYF6, MYH3, MYL1, MYL2, MYMK, MYO9A, MYOD1, MYPN, MYT1L,
NAA10, NAA20, NALCN, NDN, NEB, NECAP1, NEK9, NELFA, NEXMIF, NEXN, NFASC, NIPBL, NOTCH3, NPAP1, NSD1, NSD2, NTRK2, NUP188, NUP88, NUS1, OCA2, ODC1, PACS2, PARS2, PAX7,
PEX19, PEX3, PGAP2, PHGDH, PHOX2B, PIGG, PIGS, PLOD1, PLPBP, POLR2A, PPM1B, PPP3CA, PREPL, PRUNE1, PSAT1, PTRH2, PWAR1, PWRN1, RAD21, RAI1, RAPSN, RET, RIPK4, RNU5B-1, RNU6ATAC,
RYR1, SCN1A, SCN3A, SCN4A, SCN8A, SCYL2, SELENON, SHQ1, SLC13A5, SLC16A2, SLC18A3, SLC1A2, SLC25A19, SLC25A26, SLC38A3, SLC3A1, SMC1A, SMC3, SMN1, SNAP25, SNAPIN, SNORD115-1, SNORD116-1, SNRPN, SNUPN,
SOX10, SRSF1, SYNE1, SYNGAP1, SYNJ1, SYT2, SZT2, TBCK, THOC2, TM2D3, TMCO1, TNNC2, TOR1A, TPM2, TPM3, TRAIP, TRAK1, TRIP4, TRPV4, TSFM, TUBA1A, UBA1, UBA5, UFSP2, UNC13A,
UNC45B, USP7, VAMP1, VIPAS39, VPS13B, VPS33B, WDR62, WWOX, YWHAG, ZBTB42, ZC4H2, ZMPSTE24
